carbohydrate transport (GO:0008643)
Caenorhabditis elegans, WormEnrichr library GO Biological Process 2018

Set type: genes annotated to a Gene Ontology biological process

Genes (10):
aqp-1, aqp-3, aqp-7, swt-1, swt-2, swt-3, swt-4, swt-5, swt-6, swt-7
